Pathway: Candesartan Action Pathway
Species: Homo sapiens
Database: SMPDB, Enrichment Map gene sets
Identifier: SMP0000158

Genes (7):
ACE, AGT, AGTR1, GNAQ, GNB1, GNG2, REN
